GO term: histone H2AS121 kinase activity
Species: Schizosaccharomyces pombe
Database: Gene Ontology annotations
Description: Catalysis of the reaction: histone H2A-serine (position 121) + ATP = histone H2A-phosphoserine (position 121) + ADP. This reaction is the addition of a phosphate group to the serine residue at position 121 of histone H2A. This serine residue is present inthe histone H2A of fungi and Tetrahymena. This position corresponds to T120 in metazoa.
Identifier: GO:0072371
Synonyms: histone H2A-S121 kinase activity; histone kinase activity (H2A-S121 specific); histone serine kinase activity (H2A-S121 specific); histone-serine kinase activity (H2A-S121 specific)
Parent terms: is a histone H2A kinase activity
Aspect: molecular function
Evidence codes: IDA direct assay

Genes annotated directly (1):
- bub1 (protein kinase Bub1): enables, IDA (happens during meiosis I cell cycle phase; has input hta2; part of homologous chromosome segregation) PMID:19965387; IDA (happens during meiosis I cell cycle phase; has input hta1; part of meiotic centromeric cohesion protection in anaphase I) PMID:19965387
